cell-cell adhesion involved in neuronal-glial interactions involved in cerebral cortex radial glia guided migration (GO:0021813)
Mus musculus, miEAA, GO Annotations indirect mature

microRNAs (3):
mmu-miR-26a-5p, mmu-miR-425-5p, mmu-miR-758-3p
